PRKR-like endoplasmic reticulum kinase (PERK)
Therapeutic Target Database, clinical trial target

Gene: EIF2AK3
Synonyms: PEK
Class: Kinase
EC number: EC 2.7.11.1
Function: Converts phosphorylated eIF-2-alpha/EIF2S1 either in a global protein synthesis inhibitor, leading to a reduced overall utilization of amino acids, or to a translation initiation activator of specific mRNAs, such as the transcriptional activator ATF4, and hence allowing ATF4-mediated reprogramming of amino acid biosynthetic gene expression to alleviate nutrient depletion. Serves as a critical effector of unfolded protein response (UPR)-induced G1 growth arrest due to the loss of cyclin-D1 (CCND1). Involved in control of mitochondrial morphology and function. Metabolic-stress sensing protein kinase that phosphorylates the alpha subunit of eukaryotic translation initiation factor 2 (eIF-2-alpha/EIF2S1) on 'Ser-52' during the unfolded protein response (UPR) and in response to low amino acid availability.

Drugs by highest clinical status
Phase 1: HC-5404
Patented: Phenylpyrrolidinone derivative 3 (inhibitor); Indoline derivative 6 (inhibitor); Tricyclic isoxazoloquinazoline derivative 1 (inhibitor); Phenylpyrrolidinone derivative 1 (inhibitor); Phenylpyrrolidinone derivative 5 (inhibitor); Indoline derivative 3 (inhibitor); Indoline derivative 11 (inhibitor); Indoline derivative 8 (inhibitor); Indoline derivative 2 (inhibitor); Indoline derivative 9 (inhibitor); Indoline derivative 10 (inhibitor); Phenylpyrrolidinone derivative 2 (inhibitor); Indoline derivative 7 (inhibitor); Phenylpyrrolidinone derivative 4 (inhibitor); Tricyclic isoxazoloquinazoline derivative 2 (inhibitor); Tricyclic isoxazoloquinazoline derivative 4 (inhibitor); Tricyclic isoxazoloquinazoline derivative 3 (inhibitor)
Investigative: GSK2606414 (inhibitor)
